# NCIH1650

Organism: Homo sapiens
Source: Harmonizome dataset CCLE Cell Line Gene Mutation Profiles
Set type: cell line
Association: gene-cell line associations by mutation of gene in cell line
Measurement: gene mutation by hybrid capture sequencing

Genes (92):
- PGR (progesterone receptor)
- MAST4 (microtubule associated serine/threonine kinase family member 4)
- CREB3L2 (cAMP responsive element binding protein 3 like 2)
- MAP3K14 (mitogen-activated protein kinase kinase kinase 14)
- RBPJ (recombination signal binding protein for immunoglobulin kappa J region)
- CCR5 (C-C motif chemokine receptor 5)
- PRKDC (protein kinase, DNA-activated, catalytic subunit)
- COQ8A (coenzyme Q8A)
- ID1 (inhibitor of DNA binding 1)
- PIK3C2A (phosphatidylinositol-4-phosphate 3-kinase catalytic subunit type 2 alpha)
- TP53 (tumor protein p53)
- FGFR3 (fibroblast growth factor receptor 3)
- CACNB2 (calcium voltage-gated channel auxiliary subunit beta 2)
- NPM1 (nucleophosmin 1)
- EDNRA (endothelin receptor type A)
- RECQL4 (RecQ like helicase 4)
- NOTCH4 (notch receptor 4)
- TMEM123 (transmembrane protein 123)
- MAF (MAF bZIP transcription factor)
- SPRY2 (sprouty RTK signaling antagonist 2)
- STK31 (serine/threonine kinase 31)
- JAG2 (jagged canonical Notch ligand 2)
- MECOM (MDS1 and EVI1 complex locus)
- P2RX7 (purinergic receptor P2X 7)
- PAX3 (paired box 3)
- CSF1R (colony stimulating factor 1 receptor)
- EGFR (epidermal growth factor receptor)
- CDK11B (cyclin dependent kinase 11B)
- HNF1A (HNF1 homeobox A)
- SULF1 (sulfatase 1)
- NR1H2 (nuclear receptor subfamily 1 group H member 2)
- MAP3K7 (mitogen-activated protein kinase kinase kinase 7)
- ERG (ETS transcription factor ERG)
- AKAP12 (A-kinase anchoring protein 12)
- NCAM1 (neural cell adhesion molecule 1)
- MCM3AP-AS1 (MCM3AP antisense RNA 1)
- FLT4 (fms related receptor tyrosine kinase 4)
- CARD10 (caspase recruitment domain family member 10)
- PCDH15 (protocadherin related 15)
- NCOA3 (nuclear receptor coactivator 3)
- KLK7 (kallikrein related peptidase 7)
- CNTN6 (contactin 6)
- ACACA (acetyl-CoA carboxylase alpha)
- SLC6A8 (solute carrier family 6 member 8)
- TNRC6B (trinucleotide repeat containing adaptor 6B)
- STAT1 (signal transducer and activator of transcription 1)
- ITPR2 (inositol 1,4,5-trisphosphate receptor type 2)
- RASGRF1 (Ras protein specific guanine nucleotide releasing factor 1)
- ILK (integrin linked kinase)
- ALPK1 (alpha kinase 1)
- AURKC (aurora kinase C)
- CIITA (class II major histocompatibility complex transactivator)
- VEGFC (vascular endothelial growth factor C)
- EIF4E (eukaryotic translation initiation factor 4E)
- SBDS (SBDS ribosome maturation factor)
- TTN (titin)
- MAML3 (mastermind like transcriptional coactivator 3)
- GUCY2C (guanylate cyclase 2C)
- GRIA3 (glutamate ionotropic receptor AMPA type subunit 3)
- ROBO2 (roundabout guidance receptor 2)
- CLTCL1 (clathrin heavy chain like 1)
- PIK3C2G (phosphatidylinositol-4-phosphate 3-kinase catalytic subunit type 2 gamma)
- CEP43 (centrosomal protein 43)
- OMG (oligodendrocyte myelin glycoprotein)
- EXT1 (exostosin glycosyltransferase 1)
- PDE4DIP (phosphodiesterase 4D interacting protein)
- TRPS1 (transcriptional repressor GATA binding 1)
- CRP (C-reactive protein)
- ADAM29 (ADAM metallopeptidase domain 29)
- MAPKAPK3 (MAPK activated protein kinase 3)
- ADAM28 (ADAM metallopeptidase domain 28)
- MAPKBP1 (mitogen-activated protein kinase binding protein 1)
- KAT6B (lysine acetyltransferase 6B)
- MYH1 (myosin heavy chain 1)
- NUP98 (nucleoporin 98 and 96 precursor)
- FMN2 (formin 2)
- EGF (epidermal growth factor)
- GSDME (gasdermin E)
- NFIA (nuclear factor I A)
- ADAMTS2 (ADAM metallopeptidase with thrombospondin type 1 motif 2)
- TEC (tec protein tyrosine kinase)
- ALPK2 (alpha kinase 2)
- BCR (BCR activator of RhoGEF and GTPase)
- ADAM17 (ADAM metallopeptidase domain 17)
- SMARCA4 (SWI/SNF related BAF chromatin remodeling complex subunit ATPase 4)
- TCF21 (transcription factor 21)
- ABCA3 (ATP binding cassette subfamily A member 3)
- FN1 (fibronectin 1)
- MAP3K1 (mitogen-activated protein kinase kinase kinase 1)
- FANCD2 (FA complementation group D2)
- ETV1 (ETS variant transcription factor 1)
- HIF1A (hypoxia inducible factor 1 subunit alpha)
